Organism: Rattus norvegicus
Source: Alliance of Genome Resources disease annotations
Evidence codes: IEA electronic annotation

Associated genes (1):
- Ass1 (argininosuccinate synthase 1): implicated via orthology, IEA based on ASS1 (Hsa)

Disease: classic citrullinemia
A citrullinemia that has material basis in homozygous or compound heterozygous mutation in the ASS1 gene, which encodes argininosuccinate synthetase, on chromosome 9q34.
Identifier: DOID:0070340
Synonyms: argininosuccinate synthase deficiency disease; argininosuccinate synthetase deficiencies; Argininosuccinate Synthetase Deficiency; ASS1-RELATED DISORDER; ASS deficiencies; ASS Deficiency
Parent terms: is a citrullinemia
